Organism: Homo sapiens
Source: Enrichr library Reactome 2022
Set type: genes taking part in a curated pathway
Resource: https://reactome.org/download-data

Genes (12):
- AQP12A (aquaporin 12A)
- AQP2 (aquaporin 2)
- AQP10 (aquaporin 10)
- AQP11 (aquaporin 11)
- AQP4 (aquaporin 4)
- AQP9 (aquaporin 9)
- AQP6 (aquaporin 6)
- AQP7 (aquaporin 7)
- MINDY4 (MINDY lysine 48 deubiquitinase 4)
- AQP5 (aquaporin 5)
- AQP8 (aquaporin 8)
- AQP3 (aquaporin 3 (Gill blood group))

Gene list: Passive Transport By Aquaporins R-HSA-432047
